# regulation of blood circulation

Organism: Macaca mulatta
Source: Gene Ontology annotations
Aspect: biological process
Evidence codes: IEA electronic annotation

Any process that modulates the frequency, rate or extent of blood circulation.

Genes annotated directly (1):
- NOS1 (nitric oxide synthase 1): involved in, IEA

Further genes annotated to more specific terms (143):
- CALM1 (calmodulin 1)
- BMPR2 (bone morphogenetic protein receptor type 2)
- GPD1L (glycerol-3-phosphate dehydrogenase 1 like)
- SCN2B (sodium voltage-gated channel beta subunit 2)
- TNNT2 (troponin T2, cardiac type)
- JPH4 (junctophilin 4)
- JPH3 (junctophilin 3)
- ATP1A2 (ATPase Na+/K+ transporting subunit alpha 2)
- SLC1A1 (solute carrier family 1 member 1)
- ACE (angiotensin I converting enzyme)
- ADM2 (adrenomedullin 2)
- PKP2 (plakophilin 2)
- SCN10A (sodium voltage-gated channel alpha subunit 10)
- ITGA9 (integrin subunit alpha 9)
- ATP2A3 (ATPase sarcoplasmic/endoplasmic reticulum Ca2+ transporting 3)
- EDNRB (endothelin receptor type B)
- ADRA2B (adrenoceptor alpha 2B)
- CACNA2D1 (calcium voltage-gated channel auxiliary subunit alpha2delta 1)
- AVPR1B (arginine vasopressin receptor 1B)
- KCND3 (potassium voltage-gated channel subfamily D member 3)
- AGTR1 (angiotensin II receptor type 1)
- ADM5 (adrenomedullin 5 (putative))
- SCN9A (sodium voltage-gated channel alpha subunit 9)
- DSC2 (desmocollin 2)
- DMD (dystrophin)
- CASQ2 (calsequestrin 2)
- DOCK5 (dedicator of cytokinesis 5)
- EHD3 (EH domain containing 3)
- ZC3H12A (zinc finger CCCH-type containing 12A)
- ATP2B1 (ATPase plasma membrane Ca2+ transporting 1)
- KCNH6 (potassium voltage-gated channel subfamily H member 6)
- TBXA2R (thromboxane A2 receptor)
- RYR2 (ryanodine receptor 2)
- KCNE4 (potassium voltage-gated channel subfamily E regulatory subunit 4)
- CLIC2 (chloride intracellular channel 2)
- RANGRF (RAN guanine nucleotide release factor)
- ATP1A3 (ATPase Na+/K+ transporting subunit alpha 3)
- HTR1A (5-hydroxytryptamine receptor 1A)
- OXGR1 (oxoglutarate receptor 1)
- SCN4B (sodium voltage-gated channel beta subunit 4)
- FKBP1A (FKBP prolyl isomerase 1A)
- SRI (sorcin)
- S100A1 (S100 calcium binding protein A1)
- DLG1 (discs large MAGUK scaffold protein 1)
- BMP10 (bone morphogenetic protein 10)
- ADRB3 (adrenoceptor beta 3)
- ADRA1A (adrenoceptor alpha 1A)
- P2RX4 (purinergic receptor P2X 4)
- CACNA1C (calcium voltage-gated channel subunit alpha1 C)
- AVPR1A (arginine vasopressin receptor 1A)
- CAV3 (caveolin 3)
- OXTR (oxytocin receptor)
- MYL2 (myosin light chain 2)
- ADRA2A (adrenoceptor alpha 2A)
- JPH2 (junctophilin 2)
- GRK2 (G protein-coupled receptor kinase 2)
- SLC9A1 (solute carrier family 9 member A1)
- RGS2 (regulator of G protein signaling 2)
- SMAD7 (SMAD family member 7)
- JPH1 (junctophilin 1)
- EDN1 (endothelin 1)
- RNF207 (ring finger protein 207)
- CACNB2 (calcium voltage-gated channel auxiliary subunit beta 2)
- ACE2 (angiotensin converting enzyme 2)
- AKAP9 (A-kinase anchoring protein 9)
- KCNE3 (potassium voltage-gated channel subfamily E regulatory subunit 3)
- ANK2 (ankyrin 2)
- HRH1 (histamine receptor H1)
- ADRA2C (adrenoceptor alpha 2C)
- MYL4 (myosin light chain 4)
- RNLS (renalase, FAD dependent amine oxidase)
- GJA5 (gap junction protein alpha 5)
- ATP2A1 (ATPase sarcoplasmic/endoplasmic reticulum Ca2+ transporting 1)
- AVP (arginine vasopressin)
- ATP1A4 (ATPase Na+/K+ transporting subunit alpha 4)
- ATP2B3 (ATPase plasma membrane Ca2+ transporting 3)
- MRPS6 (mitochondrial ribosomal protein S6)
- KCNE5 (potassium voltage-gated channel subfamily E regulatory subunit 5)
- EDN3 (endothelin 3)
- TNNI3K (TNNI3 interacting kinase)
- DSP (desmoplakin)
- SRC (SRC proto-oncogene, non-receptor tyrosine kinase)
- DMPK (DM1 protein kinase)
- MYL3 (myosin light chain 3)
- TMEM65 (transmembrane protein 65)
- FGB (fibrinogen beta chain)
- AGT (angiotensinogen)
- EDN2 (endothelin 2)
- ADRB2 (adrenoceptor beta 2)
- ITGA4 (integrin subunit alpha 4)
- FKBP1B (FKBP prolyl isomerase 1B)
- CACNA1D (calcium voltage-gated channel subunit alpha1 D)
- DOCK4 (dedicator of cytokinesis 4)
- KCNJ5 (potassium inwardly rectifying channel subfamily J member 5)
- CXADR (CXADR Ig-like cell adhesion molecule)
- ADRA1B (adrenoceptor alpha 1B)
- FPGT (fucose-1-phosphate guanylyltransferase)
- ADRA1D (adrenoceptor alpha 1D)
- SCN1B (sodium voltage-gated channel beta subunit 1)
- SVEP1 (sushi, von Willebrand factor type A, EGF and pentraxin domain containing 1)
- F2R (coagulation factor II thrombin receptor)
- MYH6 (myosin heavy chain 6)
- GSTM4 (glutathione S-transferase mu 4)
- ZDHHC21 (zinc finger DHHC-type palmitoyltransferase 21)
- ATP1A1 (ATPase Na+/K+ transporting subunit alpha 1)
- CTNNA3 (catenin alpha 3)
- ATP2B4 (ATPase plasma membrane Ca2+ transporting 4)
- KCNJ2 (potassium inwardly rectifying channel subfamily J member 2)
- FGA (fibrinogen alpha chain)
- KCNH2 (potassium voltage-gated channel subfamily H member 2)
- DSG2 (desmoglein 2)
- CALM2 (calmodulin 2)
- TRPM4 (transient receptor potential cation channel subfamily M member 4)
- JUP (junction plakoglobin)
- CALM3 (calmodulin 3)
- SLC8A1 (solute carrier family 8 member A1)
- ATP1B1 (ATPase Na+/K+ transporting subunit beta 1)
- KCNQ1 (potassium voltage-gated channel subfamily Q member 1)
- FGG (fibrinogen gamma chain)
- GCH1 (GTP cyclohydrolase 1)
- CHRM2 (cholinergic receptor muscarinic 2)
- ABCC9 (ATP binding cassette subfamily C member 9)
- SCN8A (sodium voltage-gated channel alpha subunit 8)
- KCNA5 (potassium voltage-gated channel subfamily A member 5)
- ATP2B2 (ATPase plasma membrane Ca2+ transporting 2)
- AVPR2 (arginine vasopressin receptor 2)
- AGER (advanced glycosylation end-product specific receptor)
- ATP2A2 (ATPase sarcoplasmic/endoplasmic reticulum Ca2+ transporting 2)
- ADRB1 (adrenoceptor beta 1)
- TGFB2 (transforming growth factor beta 2)
- ADM (adrenomedullin)
- SCN5A (sodium voltage-gated channel alpha subunit 5)
- UTS2R (urotensin 2 receptor)
- SCN3B (sodium voltage-gated channel beta subunit 3)
- NPPA (natriuretic peptide A)
- HCN4 (hyperpolarization activated cyclic nucleotide gated potassium channel 4)
- GJC1 (gap junction protein gamma 1)
- ITGB1 (integrin subunit beta 1)
- GJD3 (gap junction protein delta 3)
- HRH2 (histamine receptor H2)
- CALHM5 (calcium homeostasis modulator family member 5)
- EDNRA (endothelin receptor type A)
- A0A5F8APL3

Identifier: GO:1903522
Parent terms: is a regulation of system process
Regulates: regulates blood circulation
Child terms with annotated genes: regulation of heart contraction (114); regulation of vasoconstriction (36); negative regulation of blood circulation (8); positive regulation of blood circulation (16)
